microRNA set: NELFA
Species: Homo sapiens
Database: miEAA, TransmiR Transcription factors precursor

microRNAs (276):
hsa-let-7i hsa-mir-10392 hsa-mir-10393 hsa-mir-10394 hsa-mir-10395 hsa-mir-10397 hsa-mir-10399 hsa-mir-107 hsa-mir-1180 hsa-mir-1181 hsa-mir-12119 hsa-mir-1227 hsa-mir-1236 hsa-mir-1248 hsa-mir-1271 hsa-mir-1276 hsa-mir-1278 hsa-mir-1285-1 hsa-mir-1288 hsa-mir-1291 hsa-mir-1292 hsa-mir-1302-10 hsa-mir-1302-2 hsa-mir-1302-3 hsa-mir-1304
hsa-mir-1306 hsa-mir-1307 hsa-mir-130a hsa-mir-1343 hsa-mir-148b hsa-mir-151a hsa-mir-1538 hsa-mir-15b hsa-mir-16-2 hsa-mir-181a-1 hsa-mir-181a-2 hsa-mir-181b-1 hsa-mir-181b-2 hsa-mir-1843 hsa-mir-186 hsa-mir-1908 hsa-mir-191 hsa-mir-1914 hsa-mir-21 hsa-mir-2116 hsa-mir-219a-1 hsa-mir-22 hsa-mir-2467 hsa-mir-301a hsa-mir-3064
hsa-mir-30a hsa-mir-30c-1 hsa-mir-30c-2 hsa-mir-30e hsa-mir-3115 hsa-mir-3122 hsa-mir-3124 hsa-mir-3128 hsa-mir-3138 hsa-mir-3143 hsa-mir-3146 hsa-mir-3150a hsa-mir-3153 hsa-mir-3157 hsa-mir-3160-1 hsa-mir-3175 hsa-mir-3176 hsa-mir-3177 hsa-mir-3184 hsa-mir-3188 hsa-mir-3189 hsa-mir-3193 hsa-mir-3198-2 hsa-mir-3199-2 hsa-mir-320a
hsa-mir-320b-2 hsa-mir-33b hsa-mir-3614 hsa-mir-3615 hsa-mir-3618 hsa-mir-3650 hsa-mir-3651 hsa-mir-3652 hsa-mir-3654 hsa-mir-3655 hsa-mir-3661 hsa-mir-3662 hsa-mir-3677 hsa-mir-378j hsa-mir-3912 hsa-mir-3913-1 hsa-mir-3913-2 hsa-mir-423 hsa-mir-425 hsa-mir-4258 hsa-mir-4295 hsa-mir-4308 hsa-mir-4440 hsa-mir-4441 hsa-mir-4442
hsa-mir-4444-1 hsa-mir-4448 hsa-mir-4458 hsa-mir-4482 hsa-mir-4498 hsa-mir-4503 hsa-mir-4512 hsa-mir-4515 hsa-mir-4519 hsa-mir-4520-2 hsa-mir-4522 hsa-mir-4523 hsa-mir-454 hsa-mir-4638 hsa-mir-4639 hsa-mir-4642 hsa-mir-4644 hsa-mir-4646 hsa-mir-4651 hsa-mir-4655 hsa-mir-4657 hsa-mir-4658 hsa-mir-4666a hsa-mir-4690 hsa-mir-4691
hsa-mir-4706 hsa-mir-4712 hsa-mir-4721 hsa-mir-4723 hsa-mir-4727 hsa-mir-4740 hsa-mir-4751 hsa-mir-4754 hsa-mir-4755 hsa-mir-4757 hsa-mir-4762 hsa-mir-4765 hsa-mir-4771-2 hsa-mir-4779 hsa-mir-4782 hsa-mir-4784 hsa-mir-4804 hsa-mir-499a hsa-mir-5001 hsa-mir-5009 hsa-mir-5047 hsa-mir-505 hsa-mir-5087 hsa-mir-5088 hsa-mir-5091
hsa-mir-5094 hsa-mir-5188 hsa-mir-544b hsa-mir-548aw hsa-mir-548d-1 hsa-mir-548e hsa-mir-548u hsa-mir-554 hsa-mir-555 hsa-mir-5582 hsa-mir-5587 hsa-mir-5588 hsa-mir-568 hsa-mir-5692c-2 hsa-mir-5696 hsa-mir-5697 hsa-mir-579 hsa-mir-580 hsa-mir-581 hsa-mir-589 hsa-mir-593 hsa-mir-597 hsa-mir-6077 hsa-mir-611 hsa-mir-612
hsa-mir-6125 hsa-mir-616 hsa-mir-623 hsa-mir-629 hsa-mir-630 hsa-mir-632 hsa-mir-636 hsa-mir-639 hsa-mir-640 hsa-mir-644a hsa-mir-647 hsa-mir-6501 hsa-mir-6505 hsa-mir-6512 hsa-mir-6514 hsa-mir-6515 hsa-mir-6529 hsa-mir-658 hsa-mir-659 hsa-mir-664a hsa-mir-671 hsa-mir-6727 hsa-mir-6728 hsa-mir-6729 hsa-mir-6735
hsa-mir-6737 hsa-mir-6739 hsa-mir-6741 hsa-mir-6743 hsa-mir-6747 hsa-mir-6748 hsa-mir-6749 hsa-mir-6750 hsa-mir-6751 hsa-mir-6753 hsa-mir-6755 hsa-mir-6758 hsa-mir-6759 hsa-mir-6762 hsa-mir-6766 hsa-mir-6773 hsa-mir-6776 hsa-mir-6777 hsa-mir-6779 hsa-mir-6781 hsa-mir-6783 hsa-mir-6786 hsa-mir-6789 hsa-mir-6798 hsa-mir-6805
hsa-mir-6807 hsa-mir-6812 hsa-mir-6816 hsa-mir-6817 hsa-mir-6819 hsa-mir-6825 hsa-mir-6826 hsa-mir-6827 hsa-mir-6831 hsa-mir-6832 hsa-mir-6834 hsa-mir-6835 hsa-mir-6837 hsa-mir-6840 hsa-mir-6843 hsa-mir-6844 hsa-mir-6847 hsa-mir-6848 hsa-mir-6850 hsa-mir-6851 hsa-mir-6856 hsa-mir-6857 hsa-mir-6859-1 hsa-mir-6862-1 hsa-mir-6862-2
hsa-mir-6870 hsa-mir-6873 hsa-mir-6877 hsa-mir-6878 hsa-mir-6883 hsa-mir-6884 hsa-mir-6889 hsa-mir-6894 hsa-mir-6895 hsa-mir-7-1 hsa-mir-7109 hsa-mir-7111 hsa-mir-7113 hsa-mir-761 hsa-mir-762 hsa-mir-7703 hsa-mir-7705 hsa-mir-7851 hsa-mir-7976 hsa-mir-8075 hsa-mir-877 hsa-mir-92b hsa-mir-933 hsa-mir-940 hsa-mir-942
hsa-mir-9898
